Organism: Homo sapiens
Source: MSigDB 2026.2.Hs, Human Phenotype Ontology

Members (8):
- GAD1 (glutamate decarboxylase 1)
- DST (dystonin)
- ZFX (zinc finger protein X-linked)
- RAB3GAP2 (RAB3 GTPase activating non-catalytic protein subunit 2)
- SMS (spermine synthase)
- BCOR (BCL6 corepressor)
- ASH1L (ASH1 like histone lysine methyltransferase)
- PUF60 (poly(U) binding splicing factor 60)

Gene list: HP_ASYMMETRY_OF_THE_EARS
Asymmetry of the ears. An asymmetriy, i.e., difference in size, shape or position between the left and right ear. [https://orcid.org/0000-0002-0736-9199]
Exact source: HP:0010722
